# NAD+-protein-cysteine ADP-ribosyltransferase activity

Organism: Gallus gallus
Source: Gene Ontology annotations
Aspect: molecular function
Evidence codes: IEA electronic annotation

Catalysis of the reaction: L-cysteinyl-[protein] + NAD+ = H+ + nicotinamide + S-(ADP-D-ribosyl)-L-cysteinyl-[protein].

Genes annotated directly (2):
- PARP6 (poly(ADP-ribose) polymerase family member 6): enables, IEA
- TIPARP (TCDD inducible poly(ADP-ribose) polymerase): enables, IEA

Identifier: GO:0140803
Parent terms: is a NAD+-protein mono-ADP-ribosyltransferase activity
